Organism: Caenorhabditis elegans
Source: WormEnrichr library Coexpression Predicted GO Biological Process 2018
Set type: genes predicted for the term from their co-expression with genes already linked to it

Genes (200):
aat-5, abt-2, abts-3, ace-2, acy-2, aex-3, aex-6, amt-3, avr-14, avr-15, B0303.11, bar-1, C01C4.3, C04E12.4, cab-1, cal-2, cal-4, camt-1, catp-7, ccch-1, cccp-1, cdka-1, ceh-18, cha-1, cho-1,
cka-2, ckk-1, ckr-2, clip-1, clp-4, cmk-1, cpna-4, cpna-5, cyp-33C7, daf-37, daf-5, dgk-1, dkf-2, dlk-1, dop-1, dop-2, dop-3, dop-5, dyn-1, egl-10, egl-15, egl-19, egl-2, egl-21, egl-47,
egl-8, F10E7.9, F21D12.3, F26A3.4, F54C9.7, fbl-1, fbxl-1, flp-1, flp-11, flp-13, flp-18, flp-3, flp-7, flp-9, gap-1, gar-1, gar-2, gbb-1, gbb-2, gcy-15, gcy-28, glc-3, gnrr-4, gpa-2, gpa-3,
gpa-7, gpcp-1, grk-2, hif-1, hlh-11, ida-1, ist-1, jnk-1, jph-1, jun-1, K09E9.4, kcc-2, kcnl-2, kin-1, kin-2, kin-29, klf-1, klu-1, klu-2, lfe-2, lgc-30, lgc-39, lgc-50, lgc-56, lgc-57,
lin-14, lin-18, lin-2, lite-1, M03C11.1, madd-4, madf-9, marc-5, mdl-1, mef-2, mgl-2, mgl-3, mrp-1, nac-3, nca-2, ncr-1, ncx-4, nep-2, nhr-6, nhx-4, nlg-1, nlp-1, nlp-14, npr-16, npr-27,
npr-28, npr-3, odr-10, odr-3, olrn-1, pde-1, pde-3, pde-4, pde-6, pdfr-1, pept-3, pgp-10, pgp-11, plc-1, prk-1, ptl-1, pxl-1, qui-1, rab-3, ras-1, rbf-1, rga-6, saeg-1, sbt-1, scd-2,
ser-3, slc-36.5, slo-2, sma-10, sma-4, snf-3, snt-3, snt-4, snt-5, sod-4, sta-1, sta-2, swt-1, tat-2, tax-6, tbc-8, tig-2, tom-1, tpa-1, trk-1, trp-1, trp-2, twk-17, twk-7, twk-8,
tyra-3, ubc-8, unc-10, unc-103, unc-104, unc-13, unc-14, unc-18, unc-2, unc-31, unc-36, unc-43, unc-49, unc-58, unc-64, unc-7, unc-77, unc-79, unc-80, unc-9, vhp-1, Y43C5A.3, Y4C6B.2, Y70G10A.3, Y92H12A.2

Set: dicarboxylic acid transport (GO:0006835)
